# ADP-sugar pyrophosphatase activity

Organism: Arabidopsis thaliana
Source: Gene Ontology annotations
Aspect: molecular function
Evidence codes: IDA direct assay; IEA electronic annotation

Catalysis of the reaction: ADP-sugar + H2O = AMP + alpha-D-aldose 1-phosphate.

Genes annotated directly (1):
- NUDX14 (nudix hydrolase homolog 14): enables, IDA PMID:18815383; IEA

Further genes annotated to more specific terms (1):
NUDT7

Identifier: GO:0019144
Synonyms: ADP-sugar diphosphatase activity
Parent terms: is a pyrophosphatase activity
Child terms with annotated genes: ADP-ribose pyrophosphatase activity (2); ADP-glucose pyrophosphatase activity (2)
